# transferase activity, transferring acyl groups

Organism: Homo sapiens
Source: Harmonizome dataset GO Molecular Function Annotations 2015
Set type: molecular function

Catalysis of the transfer of an acyl group from one compound (donor) to another (acceptor). (Gene Ontology, GO_0016746)

Genes (232):
ZDHHC15 NCOA1 SPTLC1 AWAT1 ZDHHC16 ZDHHC11B GLYAT ACAA2 ZDHHC6 ZDHHC13 TAF9 KANSL3 PNPLA3 LPCAT4 HADHB GCAT TLCD3B PAFAH1B3 OSGEP YKT6 MCM3AP LPCAT1 ZDHHC4 KANSL2 TGM3
ELP3 CERS6 KAT7 NAA20 DLST OXSM TAF5 ACAT2 SRCAP GGTLC2 SMARCE1 TAF1 NAA10 MBOAT7 AGPAT4 NCOA2 NAT8 OSGEPL1 NAA80 QPCTL KAT6B NMT1 NAT9 CPT2 ALAS2
TGM4 CHAT DBT CERS3 NAT1 GPAT2 KAT2B GGT1 NAA50 GLYATL1 ATE1 ATF2 ALAS1 ZDHHC9 ING3 NAA15 LCLAT1 CERS1 CERS2 ZDHHC18 PLAAT5 CPT1B ELOVL5 SOAT1 PDHX
TAFAZZIN NAA40 OLAH DLAT NAA30 HCFC1 F13A1 NAA16 SUCLG1 HHAT PHF20 NAT16 PAFAH1B2 CRAT LPCAT3 ESCO1 GGT7 ZDHHC24 NAGS ELOVL1 ESCO2 ZDHHC22 GPAT3 MOGAT3 EP300
KAT8 HADHA WDR5 EPB42 SPTSSA EPC1 LCAT DGAT2L6 TADA1 MBOAT4 PLA2G15 AANAT OGA SAP130 KAT14 CHAC2 GNPNAT1 TADA3 DGAT2 CPT1A GGACT TAF6L SPTLC3 GGTLC1 CS
CREBBP BAZ1A SUPT7L ACSM4 AGPAT2 ZDHHC1 HMGCS1 TAF5L DGAT1 TAF1L CROT GTF3C4 MBOAT2 PLAAT2 NAA11 MCRS1 LRAT CIITA SPTLC2 AGPAT5 ZDHHC21 TGM5 CDYL MCAT LPGAT1
SAT2 PIGW GGT6 ZDHHC17 AGPAT1 AWAT2 ZDHHC14 SPTSSB ACAA1 BAAT ELP4 ZDHHC12 MOGAT2 TAF10 GNPAT NAT8B LIPT1 KAT5 TMEM68 ZDHHC8 GGCT ARRB1 NAT14 MBOAT1 CLOCK
ACAT1 OGT ACLY GPAT4 ASPNAT ABHD5 PORCN ZDHHC7 NAA60 CERS4 ZDHHC19 GGT5 QPCT CERS5 ZDHHC2 ZDHHC23 GPAM SCP2 ZDHHC5 MED24 BRCA2 TADA2A ELOVL6 LIPT2 HMGCS2
ZDHHC11 ZDHHC3 ELOVL2 KANSL1 SAT1 GLYATL3 GLYATL2 SUPT3H HGSNAT USP22 AGPAT3 CHAC1 NCOA3 ATAT1 EDF1 TGM2 CPT1C LPCAT2 NAT2 NMT2 FASN SATL1 SOAT2 TGM6 KAT2A
HAT1 MOGAT1 TGM7 TGM1 ZDHHC20 NAT10 KAT6A

Link: http://amigo.geneontology.org/amigo/term/GO:0016746
